negative regulation of tau-protein kinase activity (GO:1902948)
Homo sapiens, miEAA, GO Annotations mature

microRNAs (1):
hsa-miR-219a-5p
